sulfate assimilation
Arabidopsis thaliana, Gene Ontology annotations

The pathways by which inorganic sulfate is processed and incorporated into sulfated compounds.

Identifier: GO:0000103
Synonyms: sulphate assimilation
Parent terms: is a sulfur compound metabolic process
Aspect: biological process
Evidence codes: IBA biological aspect of ancestor; IDA direct assay; IEA electronic annotation; IEP expression pattern; TAS traceable author statement

Genes annotated directly (9):
- APR1 (APS reductase 1): acts upstream of or within, IDA PMID:8917600; IDA PMID:9653199 | involved in, IEA; IBA
- SERAT3;2 (serine acetyltransferase 3;2): acts upstream of or within, TAS PMID:15579666 | involved in, IEA
- ATSERAT3;1 (Trimeric LpxA-like enzymes superfamily protein): acts upstream of or within, TAS PMID:15579666 | involved in, IEA
- APS2: acts upstream of or within, TAS PMID:7487067; TAS PMID:8647819 | involved in, IEA; IBA
- APR3 (APS reductase 3): acts upstream of or within, IDA PMID:9653199 | involved in, IEA; IBA
- APS3 (Pseudouridine synthase/archaeosine transglycosylase-like family protein): acts upstream of or within, TAS PMID:7487067 | involved in, IEA; IBA
- APS4 (Pseudouridine synthase/archaeosine transglycosylase-like family protein): acts upstream of or within, TAS PMID:11005831 | involved in, IEA; IBA
- APR2 (5'adenylylphosphosulfate reductase 2): acts upstream of or within, IDA PMID:9653199 | involved in, IEA; IBA
- SBP1: acts upstream of or within, IEP PMID:19710230

Genes annotated directly: involved in, IEA; IBA (5):
AKN2, APK, APK3, APK4, APS1

Genes annotated directly: involved in, IBA (7):
SAL1, AT5G63990, AT4G05090, AT5G09290, HL, SIR, SAL2
